ZSCAN10 (zinc finger and SCAN domain containing 10)
Homo sapiens, ChEA3 tissue library, prostate

Content: genes co-expressed with the factor in samples of this tissue

Co-expressed genes (300):
RBMY2FP, FGF22, OR6R2P, KRTAP9-6, ASB11, RP11-241I20.1, RP11-348H3.4, BANF1P2, OR52W1, NUTF2P5, GLRX3P2, CD46P1, OR5P2, NDUFA8P1, MC5R, RP11-697H9.5, CYCSP28, HMGB4, CYCSP34, BECN2, MTND1P34, RP1-102G20.2, RP11-208P4.1, RP11-549L6.2, AC079781.7,
RP11-293B7.1, SAR1AP3, RP11-330C7.4, RPL12P31, OSTCP5, KRT8P49, OR2W5, RAG1, HMGN1P30, OR5P4P, OR7E117P, OR51I1, OR14K1, RP11-170L9.1, C11orf40, AC090625.1, FXYD6P2, RP4-675G8.3, SLC22A6, SNRPGP5, OR52M1, EIF4A1P8, RP11-457D20.2, AC026185.1, OR52K2,
SLC25A18P1, RP11-263C24.3, MTND1P10, RP11-377K22.2, RP11-20E23.1, RP11-526K21.2, RP11-959F10.4, GVINP2, RP11-309P22.1, ART1, RP11-611O2.2, CTD-2501B8.1, FSHB, OR5G1P, RP4-562D20.2, PPP1R1AP1, RP11-214N16.2, RP11-809N8.6, CALCP, RP11-732A19.1, OR52J3, SNRPCP14, RP11-959F10.5, EIF4A2P2, OR2G6,
NEBL, FMO7P, OR5P1P, CACYBPP1, RP11-179H18.8, CCND2P1, RP11-882I15.1, TPT1P10, OR52I2, OR14I1, RP11-1021O19.2, YY1P1, KRT8P51, RP11-467I20.5, OR10V3P, RP11-146F11.2, RP11-293G6__B.8, AP006294.2, RP4-635A23.4, RP11-91P24.3, YPEL5P2, RP11-19N8.3, RP11-438N5.4, NMNAT1P2, CIBAR1P2,
CROCCP5, HMGN2P32, RP11-244H18.4, ODAD2P1, TOMM22P5, OR52A5, MTND6P14, PPIAP30, RP11-301M17.2, ZNF90P3, THEM7P, ALDH7A1P4, RP5-884C9.3, SFR1P1, OR2T29, OR11L1, BNIP3P33, RP11-807H22.5, AC092106.2, APOBEC4, AC104297.1, H3P36, RP11-338O1.3, RP11-613F22.7, HSPD1P14,
VPS26AP1, RP11-51E20.1, IGKV1OR10-1, SNRPGP19, OR2AT2P, MROH9, OR2AS1P, RP11-510N19.2, OR5G5P, RPL23AP22, MTND5P20, SLC22A24, SDHCP2, RP11-448N3.1, AC024067.1, FMO6P, ZNF101P1, AL022345.11, RP11-326C3.16, OR7E33P, RP11-397P13.7, NODAL, AP000438.4, OR52J2P, AC018463.4,
RP3-452M16.1, HSD3BP1, AMD1P1, OR52A4P, SLC1A2, RPS3AP40, RP11-707G14.8, MTATP8P1, RP11-666A1.4, SSX13P, KCNA4, RPL36AP55, RPS12P18, MTCO2P23, RP11-114G11.3, RP11-490D19.8, ARL6IP1P3, RP11-467I20.4, RP11-119F7.3, RPS3AP30, OR2T5, RP11-349G13.1, OR2T35, GSTO3P, RP11-395G17.1,
PPIAP32, RPS27P1, OR52J1P, RP11-310E22.6, RP11-160H12.3, MTCO3P42, IFIT6P, AC009237.10, MTCO1P25, HNRNPA3P1, LIPN, HMGN2P13, RP4-635A23.3, LRRC18, RP11-144G6.13, RP11-452K12.6, MTND1P27, OR4G11P, RPS24P14, SNX18P10, OR10A5, DDX10P1, METTL15P3, RP11-504G3.4, CTD-2218G20.1,
FAM204BP, RPS20P5, RP11-248J23.7, SNX18P25, OR52E2, RNFT1P2, OR51B4, SFTPA1, MS4A12, RP11-809N8.5, ATP6V1G1P4, RP5-1092L12.2, SLC22A8, OR2G2, OR7E15P, RPS29P20, RP11-317F20.2, AC083899.1, AP000857.2, RP11-432I13.6, NRBF2P4, ZFR2, OR2G3, RP11-421K23.1, OR51G1,
RP11-302K17.3, HMGB1P7, TRMT112P6, RBMXL2, RP11-12J10.3, RAB42P1, RP11-345I18.1, CABP2, LINC00328-2P, HNRNPA1P76, PNLIPP1, OR5B21, TOP1P1, HNRNPFP1, MS4A6E, MTND3P22, HNRNPA3P9, OR51H1, RPL34P22, MRPL35P2, IL40, GS1-124K5.7, RPS7P9, SLC12A3, UCP3,
AKR1B1P1, RP11-183E9.2, CSTL1, AC068044.1, COX6CP15, OR7E128P, C4BPAP2, AC016292.3, RP11-167N4.4, KCNK18, RP11-129O7.2, RP11-312J18.3, CTD-2384B9.1, RP11-399K21.5, OR51A4, PFN1P12, TSHB, OR51B8P, DEFB108B, THAP12P2, CNN3P1, PRELID1P3, FREY1, RP11-494K3.2, LDHAL6FP,
OR2X1P, RP4-640E24.1, PPIAP23, RP11-294O2.1, TAF9BP2, AL356289.1, OR1AB1P, RP11-235D19.4, RP11-193H5.7, MSS51, CTB-1144G6.5, RP11-517P14.7, RP11-472I20.6, RPL22P11, SF3A3P1, CTD-2325K12.1, ST13P20, CFL1P2, RP11-730A19.9, AKR1B1P2, MTCO3P39, OR14A2, RP11-570G20.1, CATSPERH, RPL39P26
